Organism: Xenopus tropicalis
Source: Gene Ontology annotations
Aspect: biological process
Evidence codes: IBA biological aspect of ancestor; IEA electronic annotation

Genes annotated directly (2):
- gtpbp3 (GTP binding protein 3, mitochondrial): acts upstream of or within, IEA
- cdk5rap1 (CDK5 regulatory subunit associated protein 1): involved in, IBA

Further genes annotated to more specific terms (3):
trmt5, trmu, mto1

GO term: mitochondrial tRNA modification
The covalent alteration of one or more nucleotides within a mitochondrial tRNA molecule to produce a mitochondrial tRNA molecule with a sequence that differs from that coded genetically.
Identifier: GO:0070900
Parent terms: is a tRNA modification; is a mitochondrial tRNA processing; is a mitochondrial RNA modification
Child terms with annotated genes: mitochondrial tRNA wobble uridine modification (2); mitochondrial tRNA methylation (1); mitochondrial tRNA thio-modification (1)
